GO term: sarcomere
Species: Gallus gallus
Database: Gene Ontology annotations
Description: The repeating unit of a myofibril in a muscle cell, composed of an array of overlapping thick and thin filaments between two adjacent Z discs.
Identifier: GO:0030017
Parent terms: is a cellular anatomical structure; part of myofibril
Child terms with annotated genes: striated muscle myosin thick filament (2); striated muscle thin filament (14); A band (28); I band (88)
Aspect: cellular component
Evidence codes: IBA biological aspect of ancestor; IDA direct assay; IEA electronic annotation

Genes annotated directly (4):
- A0A3Q2TXK2: is active in, IBA | located in, IEA
- TXLNB (taxilin beta): located in, IDA PMID:12372618
- ABRA (actin binding Rho activating protein): is active in, IBA | located in, IEA
- ACTC1 (actin alpha cardiac muscle 1): is active in, IBA | located in, IEA

Genes annotated directly: located in, IEA (23):
- A0A8V0XSA0
- ACTN2 (actinin alpha 2)
- ARF1 (ADP ribosylation factor 1)
- CALM1 (calmodulin 1)
- DCTN4 (dynactin subunit 4)
- IGFN1 (immunoglobulin-like and fibronectin type III domain containing 1)
- ILK (integrin linked kinase)
- LMOD1 (leiomodin 1)
- LMOD2 (leiomodin 2)
- LRRC10 (leucine rich repeat containing 10)
- MMP2 (matrix metallopeptidase 2)
- MTM1 (myotubularin 1)
- MTMR12 (myotubularin related protein 12)
- MURC (muscle related coiled-coil protein)
- MYBPC3 (myosin binding protein C3)
- MYH7 (myosin, heavy chain 7, cardiac muscle, beta)
- MYO7L2 (myosin-7-like 2)
- MYOM1 (myomesin 1)
- PYROXD1 (pyridine nucleotide-disulphide oxidoreductase domain 1)
- RYR2 (ryanodine receptor 2)
- SIMC1 (SUMO interacting motifs containing 1)
- SQSTM1 (sequestosome 1)
- TMOD1 (tropomodulin 1)

Further genes annotated to more specific terms (108):
A0A8V0XZS0, A0A8V0Y055, A0A8V0YA44, A0A8V0YZ16, A0A8V0Z3T2, A0A8V0ZKV7, A0A8V0ZUU8, ACTA1, ACTN1, ACTN4, ANKRD1, ATP2A1, ATP2B4, BAG3, BBS5, BMP10, C10orf71, CACNA1D, CACNA1S, CAPN3, CAPZA1, CAPZA2, CAPZB, CASQ2, CRYAB,
CSRP1, CSRP3, CTNNB1, DES, DMD, DNAJB4, DNAJB6, DST, FBP2, FHL2, FHL3, FRG1BP, GGPS1, HOMER1, HSPB1, JPH1, JUP, KAT2B, KCNN1, KCNN2, KCNN3, KLHL40, KRT24, LDB3, LMOD3,
LOC101748756, LRRC39, MYBPC2, MYBPHL, MYL12B, MYL3, MYL4, MYOM2, MYOM3, MYOZ1, MYOZ2, MYPN, NBR1, NEB, NEBL, NEXN, NOS1, NOS1AP, NRAP, OBSCN, PALLD, PARVA, PARVB, PDLIM1, PDLIM3,
PDLIM4, PDLIM5, PDLIM7, PGM5, PPP1R12A, PPP1R12B, PPP2R5A, REM1, RHOG2, RYR3, SMN, SMPX, SPTAN1, SPTBN1, STUB1, SYNE2, SYNPO, SYNPO2, SYNPO2L, TCAP, TMOD2, TNNC1, TNNC2, TNNI1, TNNI2,
TNNI3, TNNT2, TNNT3, TRIM32, TRIM63, TUFT1, UNC45B, VCL
